Organism: Homo sapiens
Source: Probes & Drugs

Targets (21):
- ADRA1A (adrenoceptor alpha 1A): cellular pActivity 6.01
- ADRA2A (adrenoceptor alpha 2A): biochemical pActivity 5.71
- AMPC: biochemical pActivity 4.1
- CHRM1 (cholinergic receptor muscarinic 1): cellular pActivity 6.7
- CHRM2 (cholinergic receptor muscarinic 2): biochemical pActivity 6.88
- CYP1A2 (cytochrome P450 family 1 subfamily A member 2): biochemical pActivity 5.4
- CYP2D6 (cytochrome P450 family 2 subfamily D member 6 (gene/pseudogene)): biochemical pActivity 6.0
- DRD1 (dopamine receptor D1): biochemical pActivity 5.43
- DRD3 (dopamine receptor D3): biochemical pActivity 5.71
- HNF4A (hepatocyte nuclear factor 4 alpha): activator, agonist; drug target
- HTR1A (5-hydroxytryptamine receptor 1A): antagonist; biochemical pActivity 7.54; drug target
- KCNH2 (potassium voltage-gated channel subfamily H member 2): biochemical pActivity 5.7
- KDM4E (lysine demethylase 4E): biochemical pActivity 4.8
- KMT2A (lysine methyltransferase 2A): biochemical pActivity 4.65
- LEF: biochemical pActivity 4.9
- LMNA (lamin A/C): biochemical pActivity 4.55
- MEN1 (menin 1): biochemical pActivity 4.65
- OPRM1 (opioid receptor mu 1): biochemical pActivity 5.7
- SLC6A2 (solute carrier family 6 member 2): biochemical pActivity 5.94
- SLC6A3 (solute carrier family 6 member 3): biochemical pActivity 6.32
- SLC6A4 (solute carrier family 6 member 4): biochemical pActivity 5.77

Compound: ALVERINE
